HDAC11 (Histone deacetylase 11)
Drosophila melanogaster, TFLink, small- and large-scale evidence

Targets (3):
Asator, tna, tna-RB
